# antler

Organism: Homo sapiens
Source: Harmonizome dataset TISSUES Text-mining Tissue Protein Expression Evidence Scores
Set type: tissue
Association: protein-tissue associations from automated text-mining of biomedical literature
Measurement: association by text-mining

One of the paired deciduous solid bone processes that arise from the frontal bone on the head of an animal of the deer family; also : a branch of an antler. (BRENDA Tissue and Enzyme Source Ontology, BTO_0001684)

Genes (70):
SLX9, IGF1, ALPG, ALPL, ALPP, EAPP, MYOM3, BGLAP, GNRH1, PTH1R, PTH, MYSM1, PTHLH, CSRP2, GDF10, MATN2, SELENOF, COL1A2, APOD, POU5F1B, MTNR1A, AACS, ACP1, POU5F1, RBBP9,
SHD, FKBP2, HAPLN1, MGAM, IHH, S100A1, MITF, PGLYRP1, MATN1, DHODH, SEMG1, RRAS, IBSP, MATN3, ACAN, SRRM1, ACP2, GRIK4, GPT, SPARC, TPM2, COL3A1, DCN, HLA-DQA1, UBA52,
PEBP1, TCF4, MARS1, SOX2, MMP13, NANOG, CALCA, NGF, CP, CDIPT, TMSB4X, TPM3, IGF2, SEBOX, TYR, KRT7, NT5E, RUNX2, POMC, CDKN1C
